Set: transient arthritis
Species: Homo sapiens
Database: Harmonizome dataset DISEASES Text-mining Gene-Disease Association Evidence Scores
Set type: disease
Association: gene-disease associations from automated text-mining of biomedical literature
Measurement: association by text-mining

Genes (10):
CLEC7A, OR10T2, COMP, PHB2, ACAN, HMGB1, ALB, IL6, IL1A, MBP
